# keratan sulfate metabolic process (GO:0042339)

Organism: Homo sapiens
Source: miEAA, GO Annotations indirect mature

microRNAs (44):
hsa-miR-1273h-5p hsa-miR-149-3p hsa-miR-1827 hsa-miR-1910-3p hsa-miR-2467-3p hsa-miR-25-3p hsa-miR-30b-3p hsa-miR-3192-5p hsa-miR-32-5p hsa-miR-3612 hsa-miR-363-3p hsa-miR-367-3p hsa-miR-3689a-3p hsa-miR-3689b-3p hsa-miR-3689c hsa-miR-377-5p hsa-miR-4257 hsa-miR-4325 hsa-miR-4537 hsa-miR-455-3p hsa-miR-4728-5p hsa-miR-490-3p hsa-miR-508-5p hsa-miR-6086 hsa-miR-6499-3p
hsa-miR-650 hsa-miR-6511a-5p hsa-miR-6512-3p hsa-miR-6516-5p hsa-miR-652-3p hsa-miR-6720-5p hsa-miR-6779-5p hsa-miR-6780a-5p hsa-miR-6785-5p hsa-miR-6789-3p hsa-miR-6799-5p hsa-miR-6849-3p hsa-miR-6883-5p hsa-miR-7106-5p hsa-miR-766-3p hsa-miR-7703 hsa-miR-7851-3p hsa-miR-92a-3p hsa-miR-92b-3p
